Phenotype: Paralysis
Organism: Homo sapiens
Source: Human Phenotype Ontology gene annotations
Paralysis of voluntary muscles means loss of contraction due to interruption of one or more motor pathways from the brain to the muscle fibers. Although the word paralysis is often used interchangeably to mean either complete or partial loss of muscle strength, it is preferable to use paralysis or plegia for complete or severe loss of muscle strength, and paresis for partial or slight loss. Motor paralysis results from deficits of the upper motor neurons (corticospinal, corticobulbar, or subcorticospinal). Motor paralysis is often accompanied by an impairment in the facility of movement.
Identifier: HP:0003470
Synonyms: Inability to move
Parent terms: is a Abnormal central motor function
Child terms with annotated genes: Vocal cord paralysis (60); Respiratory paralysis (9); Periodic paralysis (11); Diaphragmatic paralysis (7); Pseudobulbar paralysis (23); Facial paralysis (11)

Genes with this phenotype in their diseases (61):
- ALAD (aminolevulinate dehydratase): porphyria due to ALA dehydratase deficiency (OMIM:612740)
- ALOX12B (arachidonate 12-lipoxygenase, 12R type): autosomal recessive congenital ichthyosis 2 (OMIM:242100)
- ALOXE3 (arachidonate epidermal lipoxygenase 3): autosomal recessive congenital ichthyosis 2 (OMIM:242100)
- ANG (angiogenin): Amyotrophic lateral sclerosis (ORPHA:803, frequent)
- ANXA11 (annexin A11): Amyotrophic lateral sclerosis (ORPHA:803, frequent)
- ATXN2 (ataxin 2): Amyotrophic lateral sclerosis (ORPHA:803, frequent)
- BCHE (butyrylcholinesterase): Hereditary butyrylcholinesterase deficiency (ORPHA:132, very rare)
- BORCS8 (BLOC-1 related complex subunit 8): neurodegeneration, infantile-onset, with optic atrophy and brain abnormalities (OMIM:620987, 2/2)
- CACNA1S (calcium voltage-gated channel subunit alpha1 S): Thyrotoxic periodic paralysis (ORPHA:79102, very frequent); Hypokalemic periodic paralysis (ORPHA:681, very frequent)
- CCNF (cyclin F): Amyotrophic lateral sclerosis (ORPHA:803, frequent)
- CD59 (CD59 molecule (CD59 blood group)): primary CD59 deficiency (OMIM:612300)
- CFAP410 (cilia and flagella associated protein 410): Amyotrophic lateral sclerosis (ORPHA:803, frequent)
- CHCHD10 (coiled-coil-helix-coiled-coil-helix domain containing 10): Amyotrophic lateral sclerosis (ORPHA:803, frequent)
- CHMP2B (charged multivesicular body protein 2B): Amyotrophic lateral sclerosis (ORPHA:803, frequent)
- CLCNKB (chloride voltage-gated channel Kb): Gitelman syndrome (ORPHA:358, very rare)
- CNTNAP1 (contactin associated protein 1): lethal congenital contracture syndrome 7 (OMIM:616286)
- DAO (D-amino acid oxidase): Amyotrophic lateral sclerosis (ORPHA:803, frequent)
- DCTN1 (dynactin subunit 1): Amyotrophic lateral sclerosis (ORPHA:803, frequent)
- EEF2 (eukaryotic translation elongation factor 2): Spinocerebellar ataxia type 26 (ORPHA:101112)
- ERBB4 (erb-b2 receptor tyrosine kinase 4): Amyotrophic lateral sclerosis (ORPHA:803, frequent)
- FDXR (ferredoxin reductase): multiple mitochondrial dysfunctions syndrome 9B (OMIM:620887, 1/1)
- FGFR1 (fibroblast growth factor receptor 1): Encephalocraniocutaneous lipomatosis (ORPHA:2396, occasional)
- FIG4 (FIG4 phosphoinositide 5-phosphatase): Amyotrophic lateral sclerosis (ORPHA:803, frequent)
- FUS (FUS DNA/RNA binding protein): Amyotrophic lateral sclerosis (ORPHA:803, frequent)
- GABRA3 (gamma-aminobutyric acid type A receptor subunit alpha3): Thyrotoxic periodic paralysis (ORPHA:79102, very frequent)
- GLE1 (GLE1 RNA export mediator): Amyotrophic lateral sclerosis (ORPHA:803, frequent)
- GLT8D1 (glycosyltransferase 8 domain containing 1): Amyotrophic lateral sclerosis (ORPHA:803, frequent)
- GM2A (ganglioside GM2 activator): Tay-Sachs disease AB variant (OMIM:272750)
- HK1 (hexokinase 1): Charcot-Marie-Tooth disease type 4G (OMIM:605285)
- HMBS (hydroxymethylbilane synthase): acute intermittent porphyria (autosomal dominant) (OMIM:176000)
- HNRNPA1 (heterogeneous nuclear ribonucleoprotein A1): Amyotrophic lateral sclerosis (ORPHA:803, frequent)
- HSPB1 (heat shock protein family B (small) member 1): neuronopathy, distal hereditary motor, type 2B (OMIM:608634)
- HSPB8 (heat shock protein family B (small) member 8): neuronopathy, distal hereditary motor, type 2A (OMIM:158590)
- KCNE3 (potassium voltage-gated channel subfamily E regulatory subunit 3): Hypokalemic periodic paralysis (ORPHA:681, very frequent)
- KCNJ18 (potassium inwardly rectifying channel subfamily J member 18): Thyrotoxic periodic paralysis (ORPHA:79102, very frequent)
- KRAS (KRas proto-oncogene, GTPase): Encephalocraniocutaneous lipomatosis (ORPHA:2396, occasional)
- LRP12 (LDL receptor related protein 12): Amyotrophic lateral sclerosis (ORPHA:803, frequent)
- MATR3 (matrin 3): Amyotrophic lateral sclerosis (ORPHA:803, frequent)
- NEFH (neurofilament heavy chain): Amyotrophic lateral sclerosis (ORPHA:803, frequent)
- NEK1 (NIMA related kinase 1): Amyotrophic lateral sclerosis (ORPHA:803, frequent)
- OPTN (optineurin): Amyotrophic lateral sclerosis (ORPHA:803, frequent)
- PDCD10 (programmed cell death 10): cerebral cavernous malformation 3 (OMIM:603285, frequent)
- PFN1 (profilin 1): Amyotrophic lateral sclerosis (ORPHA:803, frequent)
- POLG (DNA polymerase gamma, catalytic subunit): mitochondrial DNA depletion syndrome 4a (OMIM:203700)
- PPOX (protoporphyrinogen oxidase): variegate porphyria (OMIM:176200)
- PRPH (peripherin): Amyotrophic lateral sclerosis (ORPHA:803, frequent)
- SCN4A (sodium voltage-gated channel alpha subunit 4): Hypokalemic periodic paralysis (ORPHA:681, very frequent); paramyotonia congenita of Von Eulenburg (OMIM:168300, 1/1)
- SLC12A3 (solute carrier family 12 member 3): Gitelman syndrome (OMIM:263800, very rare); Gitelman syndrome (ORPHA:358, very rare)
- SLC25A19 (solute carrier family 25 member 19): progressive demyelinating neuropathy with bilateral striatal necrosis (OMIM:613710)
- SLC2A1 (solute carrier family 2 member 1): encephalopathy due to GLUT1 deficiency (OMIM:606777); Classic glucose transporter type 1 deficiency syndrome (ORPHA:71277, frequent)
- SOD1 (superoxide dismutase 1): Amyotrophic lateral sclerosis (ORPHA:803, frequent)
- SQSTM1 (sequestosome 1): Amyotrophic lateral sclerosis (ORPHA:803, frequent)
- TAF15 (TATA-box binding protein associated factor 15): Amyotrophic lateral sclerosis (ORPHA:803, frequent)
- TARDBP (TAR DNA binding protein): Amyotrophic lateral sclerosis (ORPHA:803, frequent)
- TBK1 (TANK binding kinase 1): Amyotrophic lateral sclerosis (ORPHA:803, frequent)
- TREM2 (triggering receptor expressed on myeloid cells 2): Amyotrophic lateral sclerosis (ORPHA:803, frequent)
- TRPM7 (transient receptor potential cation channel subfamily M member 7): amyotrophic lateral sclerosis-parkinsonism-dementia complex (OMIM:105500)
- UBQLN2 (ubiquilin 2): amyotrophic lateral sclerosis type 15 (OMIM:300857); Amyotrophic lateral sclerosis (ORPHA:803, frequent)
- UNC13A (unc-13 homolog A): Amyotrophic lateral sclerosis (ORPHA:803, frequent)
- VAPB (VAMP associated protein B and C): Amyotrophic lateral sclerosis (ORPHA:803, frequent)
- VCP (valosin containing protein): Amyotrophic lateral sclerosis (ORPHA:803, frequent)

Further genes annotated to more specific terms (98):
- KCNJ5 (potassium inwardly rectifying channel subfamily J member 5)
- SEC31A (SEC31 homolog A, COPII component)
- TMEM43 (transmembrane protein 43)
- SDHAF2 (succinate dehydrogenase complex assembly factor 2)
- SCO2 (synthesis of cytochrome C oxidase 2)
- NOTCH2NLC (notch 2 N-terminal like C)
- ADCY6 (adenylate cyclase 6)
- ATP1A2 (ATPase Na+/K+ transporting subunit alpha 2)
- CACNA1A (calcium voltage-gated channel subunit alpha1 A)
- NUTM2B-AS1 (NUTM2B antisense RNA 1)
- NOTCH3 (notch receptor 3)
- FHL1 (four and a half LIM domains 1)
- SDHD (succinate dehydrogenase complex subunit D)
- REEP1 (receptor accessory protein 1)
- NFU1 (NFU1 iron-sulfur cluster scaffold)
- MLXIPL (MLX interacting protein like)
- MYCN (MYCN proto-oncogene, bHLH transcription factor)
- PRRT2 (proline rich transmembrane protein 2)
- TRAPPC12 (trafficking protein particle complex subunit 12)
- MORC2 (MORC family CW-type zinc finger 2)
- SDHC (succinate dehydrogenase complex subunit C)
- ALS2 (alsin Rho guanine nucleotide exchange factor ALS2)
- MAX (MYC associated transcriptional regulator X)
- TRPV4 (transient receptor potential cation channel subfamily V member 4)
- GDAP1 (ganglioside induced differentiation associated protein 1)
- LMNA (lamin A/C)
- HAAO (3-hydroxyanthranilate 3,4-dioxygenase)
- TMEM127 (transmembrane protein 127)
- CPOX (coproporphyrinogen oxidase)
- ALDH18A1 (aldehyde dehydrogenase 18 family member A1)
- ELN (elastin)
- DLST (dihydrolipoamide S-succinyltransferase)
- POLA1 (DNA polymerase alpha 1, catalytic subunit)
- POLR1A (RNA polymerase I subunit A)
- JAG1 (jagged canonical Notch ligand 1)
- SDHB (succinate dehydrogenase complex iron sulfur subunit B)
- SETBP1 (SET binding protein 1)
- IGHMBP2 (immunoglobulin mu DNA binding protein 2)
- VHL (von Hippel-Lindau tumor suppressor)
- SLC25A11 (solute carrier family 25 member 11)
- KIF1B (kinesin family member 1B)
- TGM6 (transglutaminase 6)
- ZFYVE26 (zinc finger FYVE-type containing 26)
- ABCB6 (ATP binding cassette subfamily B member 6 (LAN blood group))
- MEGF10 (multiple EGF like domains 10)
- CA2 (carbonic anhydrase 2)
- BAG3 (BAG cochaperone 3)
- PMP22 (peripheral myelin protein 22)
- SBF2 (SET binding factor 2)
- DNMT3A (DNA methyltransferase 3 alpha)
- SRPX2 (sushi repeat containing protein X-linked 2)
- EPAS1 (endothelial PAS domain protein 1)
- SDHA (succinate dehydrogenase complex flavoprotein subunit A)
- PI4KA (phosphatidylinositol 4-kinase alpha)
- GAA (alpha glucosidase)
- B4GALNT1 (beta-1,4-N-acetyl-galactosaminyltransferase 1)
- CLCN7 (Cl-/H+ antiporter 7)
- COL4A1 (collagen type IV alpha 1 chain)
- FAH (fumarylacetoacetate hydrolase)
- RILPL1 (Rab interacting lysosomal protein like 1)
- CYP27A1 (cytochrome P450 family 27 subfamily A member 1)
- TNFSF11 (TNF superfamily member 11)
- PRX (periaxin)
- SLC5A7 (solute carrier family 5 member 7)
- SLC52A3 (solute carrier family 52 member 3)
- TRIM2 (tripartite motif containing 2)
- ACTB (actin beta)
- NUS1 (NUS1 dehydrodolichyl diphosphate synthase subunit)
- ATXN3 (ataxin 3)
- ALDH3A2 (aldehyde dehydrogenase 3 family member A2)
- EMD (emerin)
- SH3TC2 (SH3 domain and tetratricopeptide repeats 2)
- ABCD3 (ATP binding cassette subfamily D member 3)
- SYNE2 (spectrin repeat containing nuclear envelope protein 2)
- GIPC1 (GIPC PDZ domain containing family member 1)
- MTRFR (mitochondrial translation release factor in rescue)
- DST (dystonin)
- DKK1 (dickkopf Wnt signaling pathway inhibitor 1)
- MDH2 (malate dehydrogenase 2)
- TPI1 (triosephosphate isomerase 1)
- SYNE1 (spectrin repeat containing nuclear envelope protein 1)
- NONO (non-POU domain containing octamer binding)
- ADGRG1 (adhesion G protein-coupled receptor G1)
- HTRA1 (HtrA serine peptidase 1)
- TNNC2 (troponin C2, fast skeletal type)
- NF1 (neurofibromin 1)
- MFN2 (mitofusin 2)
- KCNJ2 (potassium inwardly rectifying channel subfamily J member 2)
- FH (fumarate hydratase)
- SCN1A (sodium voltage-gated channel alpha subunit 1)
- LONP1 (lon peptidase 1, mitochondrial)
- RET (ret proto-oncogene)
- CDH23 (cadherin related 23)
- CAMK2B (calcium/calmodulin dependent protein kinase II beta)
- RARS1 (arginyl-tRNA synthetase 1)
- ZNF699 (zinc finger protein 699)
- MYH14 (myosin heavy chain 14)
- TCIRG1 (T cell immune regulator 1, ATPase H+ transporting V0 subunit a3)
